# CD8+ T cell, Colon, Colon Cancer

Organism: Homo sapiens
Source: CellMarker 2.0
Tissue: Colon
Condition: Colon Cancer

Marker genes (1):
- CD8A (CD8 subunit alpha): experiment (PMID 35221332)

Cell Ontology: CL:0000625
Papers: Single-cell transcriptomic profiling unravels the adenoma-initiation role of protein tyrosine kinases during colorectal tumorigenesis. Signal transduction and targeted therapy 2022 (PMID 35221332)
